Pou5f1::Sox2
Mus musculus (genes given as human orthologs), Harmonizome dataset JASPAR Predicted Mouse Transcription Factor Targets 2025

Link: https://jaspar.elixir.no/matrix/MA0142.1
Set type: transcription factor
Association: target gene-transcription factor associations predicted using known transcription factor binding site motifs
Measurement: association by computational motif search

Genes (2500):
SYCP3, VN1R5, PRAMEF7, SPIN2B, OR5P2, DEFA6, OR4C15, OR5B3, PRL, OR8K3, OR8G5, ZNF34, ALYREF, MRGPRX1, OR4A16, TAS2R14, OR14C36, OR5H15, IFNA7, OR2AG2, CLDN34, EIF1AY, OR8H3, SULT2A1, ZNF429,
KRTAP4-5, KLRC1, SLCO1A2, SERPINB9, OR5T3, SSX4B, SIRPB1, OR5AC2, LOC107987479, OR5D3, CWC22, OR14A2, SPOP, OR10AG1, KRTAP10-11, OR7G2, H2AL3, KLK1, TRIM5, MSANTD5, SPATA31F1, OR2T5, OR4C46, OR5T2, OR4B1,
TAS2R10, VN1R4, OR4C11, CLEC2D, PCDHB5, CYP3A5, CYP4F12, PCDHB4, SERPINB3, OR5L1, RNASE3, KRTAP4-3, OR4X2, OR5K4, CSTA, OR5M9, OR10W1, OR4F17, OR5K3, OR5AN1, CHIA, TAAR8, CDC5L, SLC22A9, CCL21,
OR5D18, ZNF780A, POTEA, DYNLT1, SERPINA3, TAS2R13, GZMB, OR2AJ1, OR5K2, CYP2A7, OR9K2, TCL1B, KLRB1, MAGEB6, PLPPR2, ADAM20, THOC2, ZNF724, CLEC4C, OR7E24, SPINK9, OAS1, ZNF845, OR5B12, OR9I1,
MAGEA10, OR10H2, OR4D10, FPR2, OR5P3, HBQ1, OR8B12, OR5M1, OR52R1, UBE3C, OR2L13, OR5M11, OR2H1, OR6C70, OR8K5, TRIM43B, OR10A3, UGT2A2, OR7A17, CD300LF, UGT1A7, NLRP9, OR5AR1, FAM9B, OR52N2,
AADACL4, HSD3B1, ERMARD, PRR23B, SPAM1, KRTAP15-1, CES1, ATAT1, OR7G3, REG1B, OR6C1, OR4K15, ZNF233, CD200R1, TNFRSF10D, S100A9, PMEL, OR56B1, KLRK1, RBMY1D, OR5D16, OR3A1, QRFPR, OR1N1, CRISP3,
PM20D1, RGS21, OR4C12, CES2, SCML2, CNRIP1, OR8G3, PZP, TTR, SERPINI2, GSDMC, OR2AP1, GSDMA, ANXA10, OR6C65, OR2A5, OR5AL1, OR6K2, OR4C16, PHF11, TEX13D, GPR183, OR51B6, BANK1, SPTLC3,
OR51F1, ANKRD37, OR52E6, PLSCR1, OR8D1, KRTAP13-3, HEMGN, PRSS2, OR5V1, GBP6, UGT1A3, OR2Y1, PCDHA4, DNAH7, OR5D14, OR56B2, SLC38A1, SMIM9, OR8U3, SERPINB6, OR7D4, TCEAL6, HAVCR1, ZNF775, VEGFD,
SPATA31A1, OR2D2, TMEM117, SPINK6, WTAP, A1CF, TMT1A, NCR1, GLIPR1L1, OR13C3, RPLP1, ATG4B, TEDDM1, H2AB2, OR6C76, OR10Q1, RGS18, OR8D2, GFM2, NSA2, RDH16, UBA1, CFHR1, CRLF2, SLC43A1,
DYM, ARSK, MMAA, BTF3L4, RAET1E, ZNF212, VEPH1, TCF7L2, OR2AK2, GLRA2, OR2W1, H2BC4, ALDH1A1, CRACD, DZANK1, FLG2, AREG, SLC28A2, NDST4, CST9L, VPS50, OR6C6, DUSP28, SCFD1, FUNDC2,
OR5M8, FGF10, SYSRN, INTU, PCDHB14, TPP2, MACROD2, PCNX4, LRRC66, APOL3, SEMG2, PCDHA9, ASDURF, MMAB, OR2A2, PALLD, GABRB3, IRAG2, TAS2R4, CYP7A1, DDX1, MS4A4E, DUS4L, COG5, ABCB1,
VPREB1, OR4D11, MMRN1, OR9G9, OR8B3, OR10G9, CCDC62, A3GALT2, LAMTOR4, GSTM1, OR51Q1, PCDHA8, BEX4, OR4K1, DAB2, CD209, AKR1B10, NEUROD6, HAMP, ORM2, MMP1, MRPL35, OR7G1, HUWE1, TRIM7,
OR11H4, OGT, PSMB6, DYNLT2, OR51A7, MAP3K8, DDI2, DDI1, PCDHGA5, ENTPD4, GFM1, OR6C74, GIMAP4, OR13C8, SKIC3, UNC93A, ROBO1, MPG, OR4C3, PYROXD1, APEX2, OR8D4, SPOCK3, NLRP4, FPGT-TNNI3K,
KRR1, TMPRSS15, NDFIP1, LOC105378220, OR11H7, PDZK1, CD1D, MPZ, SCAMP3, STON2, TSPAN32, PLA2G4C, PTRH2, ST20-MTHFS, LPA, OR4C45, KRTAP13-2, MNDA, KDM5D, CHURC1, CHURC1-FNTB, MEIG1, RBM12B, GNGT1, GPR15,
OR4K5, CPA4, APOC1, PDGFRL, DSG1, FANCL, TRIM26, ST8SIA4, CSPG5, LDHAL6B, MPPED2, OMD, REG1A, DEFB132, INTS10, OPN5, PCDHA11, OMG, OR9G4, RSPH4A, OR4A15, LRIG3, RAB23, OR10A4, PRSS58,
LARP7, WNK3, H2BC13, TPO, SPTA1, PMEPA1, ADAM7, TMSB4Y, REP15, ITGB6, ANG, OR5M3, PRLR, IRGM, CSTB, OR10AD1, CCDC198, GFRAL, KATNAL2, EPB41L2, PEX11B, SLFN12L, PLG, IMPACT, FAM117A,
GCG, OR9Q2, CCL8, SLC6A20, MAP7D3, ASB17, CPA2, CD300LG, OR4F29, HEG1, RCAN2, NAMPT, CHGA, CXXC1, CNTN3, FMO3, OR10D3, KRT33A, OR2W3, GZMA, VPS41, STYX, HEPACAM2, WASHC3, NDUFA12,
PPY, OSR2, SLC15A2, XCL1, RPL19, GIMAP6, KRTAP27-1, PRIM2, BGLAP, GAPT, MS4A14, CCL23, TECRL, ZC3H12B, NIPSNAP3A, KCNJ13, TGIF2LY, HBA2, RPE65, NT5C1B-RDH14, CNTN5, OR5I1, OLAH, OTOR, CCL28,
ZNF750, CDH19, DEFB110, CDKAL1, UBE2A, RCBTB2, UCHL3, DNAJC18, RAVER2, OVGP1, VSIG2, VWC2L, TRMT10A, FRMPD4, HNRNPF, GIMD1, ZNF532, CABYR, SLITRK6, GAST, CPXCR1, FCER2, UPK1B, PIK3C2B, PRPS1L1,
OR4D6, PCDHGB5, IL36RN, ACTL9, GPR33, SERPINB11, MUC19, OR4N5, SDHAF4, SALL2, LGI3, WASHC4, TECTB, GPRC5D, CBR1, PNKD, VGLL1, CDX4, DYNC1I2, MRPL30, UBE2Z, POU2AF2, LUM, HAGH, MORN4,
ACE2, MAGEB16, PLSCR5, PPP1R2B, PIP5K1C, OR4Q3, GPR34, MYT1, BTN3A1, RHBDD1, CPLX4, TNMD, BMERB1, GPR174, UGT1A6, CFAP418, CATSPERT, UGT3A2, OR2A12, LYZL6, PTPRQ, TPRG1, INS, PHOX2B, BCL2L2,
ARHGEF11, TAC3, TMEM260, RPL10L, GBE1, NECAP1, LIPF, SMARCAL1, TAAR1, UBL4A, OR2T7, TYR, PLA2G7, CDH18, CLEC10A, RPS6KA3, HS3ST1, DCUN1D1, CD160, TMEM182, LARP6, NANOS2, NYX, SPTLC1, PLEKHB2,
IFIT1B, RNF168, RAD21L1, ZNF394, TRPC7, TRIM6-TRIM34, OR10G2, CDK2AP1, SMIM31, ACOX2, YIPF6, STRIT1, OR52J3, IFT56, HSD17B13, EIF4E1B, PLN, SERPINA5, AGR3, GOLGA8G, TLR3, RSAD2, YARS2, DNAAF10, MUSK,
TRIM22, MPDU1, DRG2, TNFAIP6, GPM6A, OR56A4, SLC35E2B, BHMT, ETV3, SNRPA1, BTBD16, CNOT7, LCE5A, SLC7A2, LZTS1, CRISP2, SCHIP1, DMTF1, KCNAB1, COL25A1, BRS3, TMEM63C, KIAA0408, RPL22L1, BCL10,
NTM, LNX1, DCK, KYNU, ZSCAN12, OR5AS1, H1-1, LANCL2, EDDM3B, ANGEL2, PITRM1, YPEL4, KRTAP5-2, CACNB2, OR4C6, IL17RD, OR8B4, LAMA2, GAB2, OR1J1, OR51F2, AGBL2, SLFN11, OR9Q1, IL9,
MYO3A, ENAM, FBXO48, TAS2R46, FPR1, SLC25A26, CD83, SOS1, P2RY13, KIR2DL4, OR13G1, GYPE, ACOT1, GDAP1L1, SLCO1B1, TES, IFRD2, TUSC3, NRAS, CAPNS2, ERICH2, USP2, ABCC2, PLEKHG3, ACAD8,
CYLC1, KCNJ1, ZNF606, SERPINA1, KCNMB3, DMRTA1, TMPRSS11F, COLQ, TMEM138, ATAD5, SMIM10L2B, MKRN2OS, COL28A1, PRSS23, TRIM40, RFPL4AL1, NDUFS7, IBSP, PLPP6, AQP9, ARHGEF33, OR5J2, TEX47, HEPH, OR8J3,
CPEB4, TEX29, GRAP2, MED27, LMNTD1, SEC14L3, SH3BGRL, SCGB2A1, ISOC1, GRM5, AGBL3, SERPIND1, XIRP2, OR2L8, TTLL2, ACMSD, MOBP, C1QTNF7, SKIC2, DDX46, SLAMF9, APOL6, SPMIP8, MICA, CRYBG3,
KLRD1, SPICE1, MRPS17, RETNLB, SERPINB7, IDI2, MDGA1, MEF2C, ZNF226, LPIN2, ACAD10, PRR32, SPINK14, SAP18, OR52N5, PKHD1L1, KIFC1, GART, MFSD8, ABHD18, PLEK2, NRF1, EVI2A, USP25, LRRC69,
CYCS, TKTL1, OR8K1, TRAT1, GPR161, TWNK, TFAP2D, IL5, BCL11B, NPY1R, RUVBL1, ERI2, REXO5, WRNIP1, SNN, KCNA2, CPB1, CCDC54, RLN1, GABRR1, MS4A6A, ADCY10, ACSS3, PCDHGA11, SDC2,
MIA3, OR56A3, PCLO, EPYC, OR1J4, MLLT10, ODAM, HOMER1, OR7C2, FAM186A, CLRN3, DACH2, RPL35, PPARG, STK11IP, PCDHA3, NONO, IGFL4, LY6L, SEC23IP, H4C15, OR4P4, KCNJ15, CBLIF, SERPINB1,
CNN1, IFI44, CSRP1, ATP1A2, DUSP12, MS4A3, SLPI, ZNF524, LILRB5, COL4A6, ZNF263, ERVFRD-1, FOXR2, PRKCQ, PDZD7, AGBL4, CDK14, TMPRSS11D, DCSTAMP, RERGL, TMEM181, COL3A1, SSR2, HMGCS1, ECM2,
CREBL2, TSPAN6, PRUNE1, TAF1B, METTL21C, ZNF608, SNRPN, PCDHB3, CIAO3, CELF6, RACGAP1, TMPO, TASP1, VWA5A, PRXL2A, UPRT, NOTCH2, GDAP1, PPP4R3C, TENM2, SDHA, CCDC127, PARD3, PIWIL1, TRIM52,
KIF6, FDCSP, MATR3, RTTN, CNGA2, MTRF1, AVEN, TPST1, BCO2, RBM4B, PER1, IGSF11, CCDC146, FAM185A, LRRC37A2, DACT3, CLEC3B, GJA5, FLG, SLC39A12, ASB8, CAPZA1, SLC35B3, CCND1, OR4E2,
OVOL3, DEFB107A, CNGA4, ZBTB33, PUDP, TSGA10, ARID1A, ARHGEF26, BCL2L14, FGGY, ITFG2, SLC25A53, MLH3, SECTM1, GABRG1, PDE7B, OR4K2, CUZD1, PCDH15, AKR1E2, TMOD1, IFNE, MRPS15, KNL1, SNRNP35,
PHEX, AP4E1, DGKB, AVIL, IFT80, LPCAT1, CYFIP1, RTEL1, TTLL7, OR2A1, POU5F2, RBM27, KRT12, RGS4, PRSS48, DNAI3, BRCA2, CLCN7, S100A11, BEX2, P2RY10, ERMN, EPGN, SPATA17, RGS14,
TP63, PDGFRA, COPS2, RSBN1, GLMP, ZNF260, GDPD4, EPCIP, TTC23, FGB, CIMAP2, CA8, MDC1, RGS1, ZNF462, CUL1, EXPH5, VMA12, RGS6, GIMAP7, SLC30A10, POFUT4, CCDC190, OR52A5, CCT6A,
PCDH7, PGCKA1, PDCL2, GALT, IL22, MBNL2, SLC10A2, FAM174B, FXYD4, CD86, HOXB6, DEFB130B, TRAK2, CYP4F8, CLEC12A, TSLIG3B, WDR64, GPR19, PNPLA8, ARRDC5, PPARGC1A, MLF1, TMEM17, ZNF428, TTPA,
SERPINA12, ARHGAP9, KIRREL3, TMEM33, NAA15, CCR2, SLC35F1, MTNR1A, SLC9A3, CRIPTO3, GANC, MYLK, OLFML1, STAMBPL1, ERH, MCEMP1, OR4D2, SLC12A6, LELP1, SLC25A21, PCDHGA8, IMPA1, KLHL28, TRIM10, SMIM23,
ODAPH, TNFSF4, CHMP1B, VBP1, AMBRA1, R3HCC1L, AP5M1, LRIF1, SCD, DNA2, TTC6, CD96, ATRAID, H2BW1, GPR141, KRT39, SBDS, SPRR3, TRIM31, PABPC5, SRMS, HPGDS, SEMA3E, HBE1, MPRIP,
PCSK2, TMBIM1, OR51M1, CYP4F2, VMA21, POF1B, AOC3, PPP1R1C, RPAP3, CD69, SAXO1, SPMIP1, ZNF536, ITPA, PCDH8, EBI3, FBXO34, MAGED4, CHMP4C, HPX, LRP1B, SHISA2, CD47, DDIT4L, KCNK16,
KPRP, IQSEC2, NEK2, ZFP64, BPNT1, MTLN, DEFB131B, HMGCS2, TCP11L2, INTS5, NDP, SCYL3, NAP1L1, HYAL4, AGR2, CBX5, PATE3, ADGRG3, AADACL2, SYT3, IL2RG, DEFB125, GTF2B, S100A6, OR51E1,
CCDC8, LONP2, KLKB1, WLS, MYEF2, MGAM, IKZF4, ZP4, CHEK2, GCNT3, OR9H1, MID1IP1, FRMD4A, TMPRSS11E, S100A2, NR1H4, EGFL7, ARHGAP30, GPR18, CKAP5, SPAG6, KLF18, GDF10, CCDC73, CELA1,
GRID2IP, COQ3, TSHB, POLR2J3, PTPRH, LRRTM4, ZNF597, ARPC1B, EP300, BRICD5, MESP2, USP50, EFR3A, TMEM163, ASH2L, OR1S2, CLINT1, ADORA3, TMIGD3, DCUN1D4, OR5AP2, CXCL10, GNAT3, ANKRD46, OR2K2,
AKAP9, TMPRSS7, TEK, UTP20, OPALIN, AUNIP, UPK3A, RUNX2, ADD3, SOD3, SPAG11A, ARL11, PREPL, FHIP1A, MED7, SLCO6A1, ELAC2, FCN1, GNRHR, EHBP1, MAP4K2, SIL1, IL17F, ESPL1, MYBBP1A,
ACP6, LRRK2, SLU7, ABCB5, SDCBP, ANKRD34C, NR5A2, CES5A, ATRN, DNAAF9, TMEM81, SETSIP, CARD14, OR6C3, FOXN3, PRDX5, MS4A2, LCE7A, FSHB, PYDC1, RIDA, CNBD1, NLRP10, TINAGL1, HRH4,
PERM1, MAGEB5, GSTP1, OR52P1, MOK, AOC1, MAP3K19, GABRR2, CNOT9, RAB39B, DEPDC5, NOTO, WDR3, SMIM18, ASTL, SLC25A43, DES, OSGEPL1, FBLIM1, POPDC3, GPC5, COL4A5, AGMO, NATD1, SPATA31G1,
COX16, NEU3, ZCCHC12, PNISR, WASH8P, RETREG3, ERCC1, EPCAM, PTPDC1, ZDHHC19, MOCS2, KITLG, WFDC11, KCTD4, TRAM1L1, DPH5, CYB561A3, IPO7, GRIN2D, ABHD10, IGFBP1, MS4A5, RABEP1, RPL27, TMEM132C,
IL24, SNX12, NTNG2, PPP1CB, CLASP1, DBR1, IL20RB, CEP112, B4GALT4, FOXQ1, AWAT2, SERPINA9, CPNE2, KRTAP1-4, DHX34, ATP13A4, MDFIC2, WDR5, SIAH3, DYNLT3, KDELR2, CTAG1B, SHLD3, AMTN, PGLYRP3,
LOC112694756, CDIN1, PROZ, TNFSF15, RPAP1, CWF19L2, SELENOP, PCDHB13, MBD3L5, SLC5A4, IL10RB, OR4L1, GSDMD, FGFR1OP2, PLEKHM3, URM1, TMEM217, PLIN4, MED23, ENPP6, SELENOW, CCR3, OGFRL1, TEFM, PHGDH,
EIF4A3, AP1B1, ITGB2, ADGRG4, DENND2D, SASH3, RIPK2, CD55, GMNC, BCL2A1, ATP5F1A, ADM2, PABPN1, CCDC184, PXMP2, TMX3, OR51V1, CCR5AS, IL19, MRPL9, FGF12, UBD, PBK, THYN1, POLR3C,
RNF115, SLC2A7, POT1, COL27A1, PLAU, MTMR2, SLC4A10, PGAP1, YIPF7, GLIPR2, SCN2B, STAT2, TENT5D, PHC2, LECT2, BPIFC, SRI, MBD4, UGT2A3, OR10S1, ENGASE, NFU1, MBLAC1, TAS2R42, FAM90A19,
ID2, KATNBL1, UFC1, FAM177A1, CCL7, HJV, IFFO1, GBP4, ANKRD53, RFX6, CRISPLD1, SLC8A1, ELOF1, GPR65, ACSM2B, UBP1, TGM3, AKNAD1, HAT1, LLPH, TIMD4, CYP2E1, TCF25, MSH6, EHD3,
SPO11, PKD2L2, AFF1, MKLN1, TP53RK, CDH17, BRMS1L, FSCB, BCO1, COLEC12, CCDC196, MAN2C1, LACTBL1, ANKEF1, OR52I1, SELENBP1, FTH1, SULF1, OR4E1, RBM33, RAPGEF5, CALML5, FHIT, TSPYL4, CASP6,
FERD3L, GAPDH, OR4S2, PRSS21, CMC4, POU3F4, OR56B4, SERINC1, MED9, ZNF217, OR1Q1, POLR2G, ZSWIM1, BCHE, VTA1, FAM167B, NT5E, FAM117B, CHAC2, EVA1C, RARB, GJD4, METTL9, ANKLE1, LRIT3,
DTHD1, SNAP25, LRTM1, IL34, MCEE, OR52E4, PCP4, ATL3, CENPL, DARS2, PGK2, ENPP5, SLC25A24, SEL1L2, SLC9C2, DEFB4B, HHLA1, GLMN, OR10A2, SCGB1C2, PCDHA1, MTHFD2, OR10C1, PLPPR5, MXI1,
NCKAP1L, FAM162B, ZC3H13, RPL28, FAM151B, PCDHA2, CHEK1, RAD51AP1, PCDHGA6, DEGS1, SCARA5, OLIG3, PARP6, P2RY14, LPAR6, TEX55, PPIG, PGLYRP2, ETFBKMT, OR5W2, DEFB113, FBXW12, MPHOSPH10, ABCF3, MIOS,
CCDC68, STIMATE, OR12D3, PSAT1, HSPA9, CCP110, CFH, MRPL39, CLN5, AAR2, IGSF8, PUM1, CNIH3, TDG, SEC11C, GNB5, MED12, OBP2B, TMEM106B, LURAP1L, RAB3GAP1, SERPINB12, FRMPD2, IYD, AEBP2,
FCRL1, SCRN1, STAP1, FKBP9, SEC61A1, GRXCR1, SCGB3A2, TMEM62, SP8, ARMCX5-GPRASP2, C1RL, GPLD1, CST8, NANOS3, SEPSECS, HLA-DMB, DDX18, GTF2H5, SERAC1, NAT8, FKTN, PASD1, CHAMP1, HLF, VGLL3,
PDYN, RADX, MEPE, EOLA2, RPAP2, SLC22A6, CYP20A1, DPP8, TCF15, PCCA, TTLL13, PSTPIP2, DEFB118, SNRK, SLTM, HEATR9, TCHH, SRSF1, FSBP, KLRG1, CCR1, PKHD1, OIT3, MMP13, PCLAF,
GALP, FNTA, GBP2, COQ2, DFFA, ITK, IKZF3, NR0B2, MFAP1, SULT1B1, PGLS, APOBEC4, TTC12, APOM, EXOC1, CCN4, MTIF2, AQP2, MS4A13, TSPOAP1, NUCKS1, ACTBL2, GRM6, OR4D5, GASK1A,
HDAC9, CLEC4D, GRID2, BTNL9, GYS2, DTX3, PCDH20, DEFB136, CD207, ACR, DDX59, MBD1, CRYZL1, CFAP107, VSTM2A, LRRTM3, KCNT2, LIN7C, KCNRG, SQOR, SNRPC, SPIC, THBS2, PRR19, E4F1,
GARIN2, LYZL2, SAMSN1, LIPI, FNIP1, CDH10, IZUMO3, NEFL, SLC11A1, NDUFS6, MRPL36, POLR3E, OR6K3, MCMDC2, CD300E, FBXO40, ERC2, RPP30, SMC4, SLC22A2, PBX1, CHCHD4, ZSCAN5B, VIT, SPINK7,
RPH3A, OXT, P2RY12, TECTA, CFAP58, CAPNS1, SKA3, MRPL57, RMDN2, TPD52L3, MARCHF2, RFTN2, CUL2, SLC25A12, ATP10B, KIF18A, METTL15, DSG4, TOPORS, SLC66A2, OR8U1, OR5B2, UFSP1, RABL2A, AATF,
HEXA, DISP1, SUMO2, KTN1, ATG16L1, BOLA1, H2AC21, EIF3B, OPRM1, SON, DYDC2, MMP12, EPHX4, TANK, KRT28, DDO, ITGA10, CLEC4M, ZMAT4, ZKSCAN1, BICDL2, ELP4, SRRM2, COX7C, OLIG2,
ASB1, RAB6A, IL6ST-DT, PRKCB, CRYZ, RAB3C, LDLRAD2, IRAK2, TSC1, HAO1, BRINP2, CALHM5, ZEB2, ZBTB4, NAV3, CD247, PRKD2, ARHGEF12, PTPRC, FAM220A, SMIM10L3, ARL17B, POLDIP2, SHQ1, SLC16A11,
LINC02560, PCDHAC1, SMARCAD1, PSMD14, OR13D1, CXCL17, SPMIP9, HSBP1L1, ZNHIT2, CSTPP1, DUSP19, NUP35, DLGAP5, DNAJC24, HNRNPM, CD180, EEF2K, DORIP1, ADAT3, TSNAX, UGT2A1, GFAP, ADAM12, IP6K1, UBASH3B,
ZNF148, MORF4L2, JAK3, ZFP62, CLVS1, FGF7, PRSS51, SPDYE21, PHF20L1, GLYAT, UBE2N, CACNG6, DIDO1, ZNF112, PCDHA13, EPS15L1, TMEM67, TNNC1, TMEM207, PKN3, OR2D3, HOXB7, PCSK1, DDX60, NUDT16,
HES3, GPR35, ZSWIM2, ZBTB22, TAPBP, FSD2, MED30, DDX56, OR10V1, DNAJC5G, TMEM213, PHKG1, F8, CTSE, MSS51, ACCSL, UBQLNL, PCDHGA1, RDX, DNAAF6, USP8, LARP4B, FGFR1, DSPP, HOATZ,
MDH1B, RESP18, NUTF2, PRR11, FRRS1, CLDN25, PGGT1B, SLC15A5, ATG2A, PAPPA2, KRTAP3-3, STEAP3, IMPDH2, MRPL44, WDFY1, IL33R, SYNGAP1, ISOC2, LYZ, ADI1, CCNH, CLCN3, DBF4, SLC25A40, H3-4,
KLHL15, KCNA10, STK31, MPP4, PRIMPOL, CASP3, KANK4, ADRM1, VPS36, CCNG2, IL17RB, UGT1A1, BPIFA1, NPM2, CPNE4, STARD6, CASP1, SPRR4, SHPRH, TEX35, KLHL24, ACSM1, MEIS1, SNX11, LPIN1,
HCFC1R1, TBC1D7, CEP295, DEPDC1, MAMLD1, TTC36, TCP10L, BAIAP2, PPM1A, LRRC18, SPECC1L, CNGA1, ZNF850, ETFRF1, DNAI7, NUBPL, TOGARAM1, CARMIL3, PKD1L1, RBM46, ATOSA, MYH14, TMEM45A, TNFAIP3, RLIG1,
EIF1, CCL24, LIN37, MPC1, TNFRSF18, CAVIN2, BLTP3A, TAF9, RAD17, EIF4E, OR8S1, SEMA3A, LRRIQ4, QTGAL, GAL3ST3, KPNA1, OR2I1, FAM50B, FCMR, MITD1, ZKSCAN8, CPAMD8, CLTA, TREML4, HTR1A,
TTC4, NAA20, PPP1R3A, RAB36, METTL5, TAFA2, ISCA1, KEL, ZNF711, KCNN4, RBFA, HIVEP3, SCGN, COX10, PALMD, DNAJC5B, CD226, MC2R, CCDC116, GPHB5, EDEM1, KIAA0586, PIK3C2G, PCCB, PCDHA6,
PRMT1, DDX59-AS1, EPS15, GRAMD2B, ZPLD1, GTSF1L, ATP5MGL, RBMXL1, TMEM225, PLA2G2F, ALG10B, TREX2, SNF8, KLHL34, ALAS2, KRT17, TMEM192, TXK, FMN2, AMPD3, MUC4, MRPL3, PHF1, DCP1A, RNF138,
KBTBD6, IL18, USP9Y, SLC4A9, TMEM253, KAT8, CCDC160, ANKRD42-DT, CSNK2A2, SOSTDC1, ARNT2, SLC19A3, ERBB2, BATF3, GTSF1, ANKS4B, SPARCL1, VXN, CCL4L2, MOV10L1, TSLIG3A, COX8C, BUB1B, LYG2, TBXAS1,
ZMYM6, ITIH6, SND1, ABCD4, DCP1B, ASIC5, EEPD1, RBM8A, ANKAR, NPFFR2, LRGUK, TIGD4, CFAP276, COQ8A, SLC14A2, FABP4, OR5A1, PDGFC, PSMC6, HOXD10, RNF122, SLC39A3, PREX2, PCDHAC2, C1QTNF2,
PSMD12, CNNM2, RHOT1, FERMT2, RUNX1T1, EPB42, GCM1, STAM, OR6X1, RIGI, OR2F2, FBF1, NPVF, ERICH6B, H2AP, SRPK3, SKP1, EEF1G, CASP2, ANKRD13A, EMC2, ASTN1, CCDC170, ADAM33, RNASE1,
CSF2RB, TGFBRAP1, METTL17, ACTR3B, ITIH4, CAPZA3, CELF2, TUBG1, STARD10, NCK2, SLC25A30, TRIM2, KCTD18, FOXD1, SREBF2, MTO1, ATP6V1G3, PCDHGA7, PWWP3B, RSPO2, STK25, PSMA2, MRPL32, GUCY2F, SRPX2,
GP6, WASF3, CCL27, OTC, GGA2, GK2, SLC36A4, ADAM11, SETX, DMRT3, INSL5, HTR3B, MTDH, SLC6A5, EIF1AX, COPS4, OASL, AGXT, RAB29, NMI, CNOT6L, TIA1, GSDME, ERGIC3, PCDHGA9,
MDFIC, TPBG, TULP2, IL17D, FMR1NB, MYT1L, TRIM50, AADACL3, ENDOG, MORC2, CAMKMT, GET1, CD28, SELENOI, HACL2, SLC35G1, MORN5, NDUFA8, AKTIP, CFAP126, GHRHR, AURKA, CSTF1, LRP10, RIPOR2,
METTL4, PSMC3, TCF19, CCHCR1, ZNF831, OTUD5, ZNF791, OTOGL, METRNL, ZFP1, MANBAL, OSTF1, NMRK1, MPC1L, UBA7, NCEH1, PCDHGA2, ZFP42, AGFG1, COA4, DIPK1B, H2BC1, H2AC1, AHNAK2, NOX4,
IDH3B, VEZT, OR14J1, QRICH2, PFDN1, ADAT2, RUFY2, DSG3, FASTKD1, MICU1, SOFU1, PSMA8, GNAT2, MYO5C, GTF2H4, TMEM167A, EEF1AKMT1, TESC, GKN2, LYSMD3, METAP1, HDAC7, VIRMA, GPKOW, ALDOC,
WDR44, PICALM, PPP2R1B, MBTPS2, ELF5, JAG1, PSMD6, G2E3, THBS1, LDLR, BLOC1S2, TASOR, TMEM238L, HSF2, SULT6B1, DESI2, YDJC, RIOK3, MYF5, APTX, NUPR2, KRT10, IL18RAP, AARS2, DLGAP1,
ANXA13, SAMD3, RUNDC3A, KCTD16, ACTL7A, MYO1A, GPRIN3, MORN2, STX3, PPP1R8, FAM168A, OR6B3, ATP6AP1, SPATA6, GDAP2, PWP1, SLC10A5, CRPPA, UBXN4, NPHP1, DMWD, CAB39L, SETDB2, KNG1, MATN3,
LSM14A, NUDT13, ZRSR2, CSNK1A1, MKX, PRPF39, CTC1, GJA1, IFT22, PPP1R17, NEDD9, GSN, ERCC5, MAP3K20, TFE3, HERC6, URAD, LHFPL1, ARL13A, FANCI, DNAJC19, CLEC9A, LSR, PTP4A1, SFRP1,
WFDC2, ZMYND10, ICOS, NMNAT3, ID3, PDE1B, ATP6V0E2, TOP3B, PAPOLB, CACNG3, SYTL5, PCSK6, NMS, TLL2, ARPP21, CLCA1, TNPO2, SUN5, ITPRID2, XAB2, HBS1L, ZNF266, SERPINE2, CCDC34, FAAP100,
TMEM39A, RPS13, RAB2A, STXBP2, DNAJC28, ITGAX, SLF2, KERA, CCDC174, THRB, MRPS33, TCIM, TMEM68, LIN9, PCDHGA12, STRADB, ZFP36L1, PNRC2, HTR1F, IQCJ, PUM3, FCRLA, PPM1F, DHRS9, A1BG,
TCEANC, OGN, UQCRH, FGL1, VSIG1, SOX5, GK5, TMEM212, PRMT9, FAM161A, PGAP3, HPSE2, CCN2, TMCC3, TM9SF2, DNAJC5, CASK, ZNF280B, ULK4, POFUT2, ANKUB1, SFTPA2, MYNN, WDR31, TIMM44,
KRT26, ALDH8A1, SLC3A1, FMC1-LUC7L2, PLCB2, LGALS1, GOLGA8B, CNDP1, CS, KCNC3, PITPNA, TM4SF19, MED24, LIPK, ATF7IP2, NLRP14, PTS, OR1A2, POLE2, HOXB3, PSMD13, OGDH, FBXO39, LPIN3, DRD4,
COX18, BBS9, COPB2, FCGR1A, SHKBP1, TIMP1, DCAF8, AKAP12, PSMD9, NXT2, MINPP1, CD200, SPG21, PPP1R2C, NFATC4, RASGRP3, SPINK13, MRPS31, CHL1, TRAP1, PTPRU, TBC1D19, CFAP299, CYBB, AGK,
ZNF768, MYOM2, TRAPPC3, MORC3, DROSHA, DSCAM, MRPS9, COPG1, SNRPD2, RAG2, PPT1, CD40LG, CXADR, SMIM8, STARD3NL, RNF216, STPG4, CKMT2, SYT12, WDR5B, SERTM2, DNASE2B, SPX, ITGAV, SRGAP1,
LXN, H1-2, CASP12, UBALD2, KLHL27, PLPP3, CYP8B1, CTXN3, WDR70, HROB, CPED1, TPX2, CUBN, CLDN3, KNSTRN, COIL, APH1B, OLFM4, SERPINB13, NUP210L, CLRN1, CPSF2, CCR5, SESN1, CEP57L1,
CNNM3, SUCNR1, MGAT4C, KRT34, NLRP5, MTERF2, LGALS3, SPARC, BRIP1, PAM16, ARHGAP6, RETREG1, AHSP, DLAT, HOPX, CXCR6, ATAD1, CATSPERE, ATG7, GINM1, PPIL4, SPATA13, SPPL2A, SNCG, MMRN2,
RBIS, AQP4, NR1D2, LMTK3, HAUS1, LPAR4, TNFAIP8, COL1A2, IRX6, HOXB8, ADIPOQ, CBX4, KTI12, B3GALT2, CALR3, RNF26, KIAA0319, DCLK1, PLB1, KRT6C, TRAPPC13, SCG3, GSTM3, FAM111A, ZC3H12D,
CLEC7A, HNRNPC, BBOX1, ZNF644, DNAH3, ZNF784, PYGB, EIF3F, GAB3, SENP8, ZCCHC8, SLC39A1, TNFRSF19, KCTD20, APOO, MSTN, B3GALT5, FKBPL, TFEC, OR11H6, GMIP, PBLD, LTO1, SLC39A10, HCFC2,
NUP88, ARTN, HOMEZ, MMP21, TUT4, OR13H1, MLIP, DHRS7B, LZTFL1, IL13RA2, IL10, COG6, DPEP2NB, MICAL1, POU4F2, ZNF410, POLR3F, ADAMTS4, TMEM71, PP2D1, TTC33, NRDE2, UNC79, ATP13A5, SSBP3,
DCAF4L2, MOSMO, USP11, ECRG4, KRT73, TEX26, OR2A14, CASTOR2, SRCAP, DGAT2, RNASEH2B, NMNAT2, TIMELESS, IFT38, SLC9B1, CABP5, NFAT5, PCYOX1L, AHCY, GSPT2, MTFR2, POLA2, SPTBN2, H2AC4, TSTD1,
ZFAND1, OAZ2, FEM1C, GBGT1, PPP1R3G, RPF2, MOAP1, LYSET, OR6C2, POC5, TAS2R16, ZMYM1, GABRR3, SCAF1, MRE11, TFRC, LEFTY1, BUB1B-PAK6, NMBR, AGER, TDO2, DEFB128, CLDN20, SGO2, DVL2,
CATSPERD, ADH7, MX1, NAF1, ECH1, FARSB, STRIP2, DDX3Y, BCKDHB, CIITA, ASPA, AGMAT, AKT2, BPIFA2, ACSM5, PHYHIPL, CASKIN1, M6PR, PFKFB1, SSTR1, CCDC150, CP, EGR1, GSG1, PSMD1
